Organism: Sus scrofa
Source: Gene Ontology annotations
Aspect: biological process
Evidence codes: IEA electronic annotation

Genes annotated directly (1):
- GRK2 (G protein-coupled receptor kinase 2): involved in, IEA

Further genes annotated to more specific terms (2):
- ADRB3 (adrenoceptor beta 3)
- SRI (sorcin)

GO term: negative regulation of striated muscle contraction
Any process that stops, prevents, or reduces the frequency, rate or extent of striated muscle contraction.
Identifier: GO:0045988
Synonyms: down regulation of striated muscle contraction; down-regulation of striated muscle contraction; downregulation of striated muscle contraction
Parent terms: is a regulation of striated muscle contraction; is a negative regulation of muscle contraction
Regulates: negatively regulates striated muscle contraction
Child terms with annotated genes: negative regulation of cardiac muscle contraction (2)
